microRNA set: synaptic vesicle cycle (GO:0099504)
Species: Homo sapiens
Database: miEAA, GO Annotations indirect mature

microRNAs (14):
- hsa-miR-1247-3p
- hsa-miR-129-5p
- hsa-miR-1538
- hsa-miR-3184-5p
- hsa-miR-339-5p
- hsa-miR-423-5p
- hsa-miR-4632-3p
- hsa-miR-4745-3p
- hsa-miR-4779
- hsa-miR-6077
- hsa-miR-6753-5p
- hsa-miR-6825-5p
- hsa-miR-7106-5p
- hsa-miR-765
